# NONHSAG037420

Organism: Homo sapiens
Source: miEAA, NPInter mature

microRNAs (5):
hsa-miR-103a-2-5p, hsa-miR-155-3p, hsa-miR-190a-5p, hsa-miR-190b-5p, hsa-miR-423-5p
